Organism: Homo sapiens
Source: Enrichr library CellMarker 2024
Set type: marker genes of a cell type
Resource: http://bio-bigdata.hrbmu.edu.cn/CellMarker/

Genes (79):
- ANPEP (alanyl aminopeptidase, membrane)
- CCR2 (C-C motif chemokine receptor 2)
- CCR3 (C-C motif chemokine receptor 3)
- CCR4 (C-C motif chemokine receptor 4)
- CCR5 (C-C motif chemokine receptor 5)
- CCR6 (C-C motif chemokine receptor 6)
- CCR7 (C-C motif chemokine receptor 7)
- CD160 (CD160 molecule)
- CD1A (CD1a molecule)
- CD2 (CD2 molecule)
- CD200 (CD200 molecule)
- CD200R1 (CD200 receptor 1)
- CD244 (CD244 molecule)
- CD27 (CD27 molecule)
- CD28 (CD28 molecule)
- CD34 (CD34 molecule)
- CD38 (CD38 molecule)
- CD3D (CD3 delta subunit of T-cell receptor complex)
- CD3E (CD3 epsilon subunit of T-cell receptor complex)
- CD3G (CD3 gamma subunit of T-cell receptor complex)
- CD4 (CD4 molecule)
- CD48 (CD48 molecule)
- CD5 (CD5 molecule)
- CD68 (CD68 molecule)
- CD69 (CD69 molecule)
- CD7 (CD7 molecule)
- CD80 (CD80 molecule)
- CD81 (CD81 molecule)
- CD83 (CD83 molecule)
- CD84 (CD84 molecule)
- CD86 (CD86 molecule)
- CD8A (CD8 subunit alpha)
- CD8B (CD8 subunit beta)
- CD9 (CD9 molecule)
- CTLA4 (cytotoxic T-lymphocyte associated protein 4)
- CX3CR1 (C-X3-C motif chemokine receptor 1)
- CXCR3 (C-X-C motif chemokine receptor 3)
- CXCR5 (C-X-C motif chemokine receptor 5)
- ENTPD1 (ectonucleoside triphosphate diphosphohydrolase 1)
- FASLG (Fas ligand)
- FCER2 (Fc epsilon receptor II)
- FCGR3A (Fc gamma receptor IIIa)
- FOXP3 (forkhead box P3)
- GZMK (granzyme K)
- ICOS (inducible T cell costimulator)
- IL12RB1 (interleukin 12 receptor subunit beta 1)
- IL17RA (interleukin 17 receptor A)
- IL18R1 (interleukin 18 receptor 1)
- IL2RA (interleukin 2 receptor subunit alpha)
- IL2RB (interleukin 2 receptor subunit beta)
- IL6R (interleukin 6 receptor)
- IL6ST (interleukin 6 cytokine family signal transducer)
- IL7R (interleukin 7 receptor)
- IL9 (interleukin 9)
- ITGAE (integrin subunit alpha E)
- KLRB1 (killer cell lectin like receptor B1)
- KLRD1 (killer cell lectin like receptor D1)
- KLRG1 (killer cell lectin like receptor G1)
- KLRK1 (killer cell lectin like receptor K1)
- LAYN (layilin)
- LY9 (lymphocyte antigen 9)
- MME (membrane metalloendopeptidase)
- MS4A1 (membrane spanning 4-domains A1)
- MT1A (metallothionein 1A)
- NCAM1 (neural cell adhesion molecule 1)
- NELL1 (neural EGFL like 1)
- NT5E (5'-nucleotidase ecto)
- PDCD1 (programmed cell death 1)
- PECAM1 (platelet and endothelial cell adhesion molecule 1)
- PHLDA1 (pleckstrin homology like domain family A member 1)
- PPP1R9B (protein phosphatase 1 regulatory subunit 9B)
- PTGDR2 (prostaglandin D2 receptor 2)
- PTPRC (protein tyrosine phosphatase receptor type C)
- SELL (selectin L)
- SELP (selectin P)
- SLAMF1 (signaling lymphocytic activation molecule family member 1)
- SNAP47 (synaptosome associated protein 47)
- TNFRSF9 (TNF receptor superfamily member 9)
- ZAP70 (zeta chain of T cell receptor associated protein kinase 70)

Gene set: T Cell Undefined Human
